Penicillium rubens Wisconsin 54-1255: curated Gene Ontology annotations
Source: UniProt-GOA
Evidence codes: EXP inferred from experiment; IDA direct assay; ISS sequence or structural similarity

L-arabinitol 4-dehydrogenase activity (molecular function, GO:0050019)
- lad1 (L-arabinitol 4-dehydrogenase): enables, IDA PMID:20414651

N-(5-amino-5-carboxypentanoyl)-L-cysteinyl-D-valine synthase activity (molecular function, GO:0050564)
- acvA (N-(5-amino-5-carboxypentanoyl)-L-cysteinyl-D-valine synthase): enables, EXP PMID:19686863; enables, EXP PMID:9355751; enables, EXP PMID:1368505

aristolochene synthase activity (molecular function, GO:0045483)
- pxr2 (Aristolochene synthase prx2): enables, ISS

aspartic-type endopeptidase activity (molecular function, GO:0004190)
- pepA (Penicillopepsin-1): enables, ISS

cutinase activity (molecular function, GO:0050525)
- Pc21g21220 (Probable cutinase 1): enables, ISS
- Pc13g05110 (Probable cutinase 2): enables, ISS

cyanide hydratase activity (molecular function, GO:0030196)
- PCH_Pc18g02620 (Cyanide hydratase): enables, EXP PMID:23475593

geranylgeranyl diphosphate synthase activity (molecular function, GO:0004311)
- PchDS (Conidiogenone synthase): enables, EXP PMID:30343633

glucan endo-1,3-alpha-glucosidase activity (molecular function, GO:0051118)
- PCH_Pc12g07500 (Mutanase Pc12g07500): enables, EXP PMID:24884713

homocitrate synthase activity (molecular function, GO:0004410)
- lys1 (Homocitrate synthase, mitochondrial): enables, ISS

iron-sulfur cluster binding (molecular function, GO:0051536)
- nar1 (Cytosolic Fe-S cluster assembly factor nar1): enables, ISS

isopenicillin-N N-acyltransferase activity (molecular function, GO:0050640)
- aatA (Isopenicillin-N N-acyltransferase): enables, EXP PMID:1368505; enables, EXP PMID:2110531; enables, EXP PMID:2120195

isopenicillin-N synthase activity (molecular function, GO:0016216)
- ipnA (Isopenicillin N synthase): enables, EXP PMID:1588566; enables, EXP PMID:1369045; enables, EXP PMID:1368505

metallocarboxypeptidase activity (molecular function, GO:0004181)
- ecm14 (Inactive metallocarboxypeptidase ecm14): NOT enables, ISS

monooxygenase activity (molecular function, GO:0004497)
- PchP450 (Conidiogenone synthase PchP450): enables, ISS PMID:30343633

nitrilase activity (molecular function, GO:0000257)
- Pc22g19330ma2m (Nitrilase): enables, EXP PMID:23475593

protein serine kinase activity (molecular function, GO:0106310)
- atg1 (Serine/threonine-protein kinase atg1): enables, ISS

signal peptidase activity (molecular function, GO:0009003)
- sec11 (Signal peptidase complex catalytic subunit sec11): enables, ISS

sterol 3-beta-glucosyltransferase activity (molecular function, GO:0016906)
- atg26 (Sterol 3-beta-glucosyltransferase): enables, ISS

terpene synthase activity (molecular function, GO:0010333)
- PchDS: enables, IDA PMID:30343633

conidiogenone biosynthetic process (biological process, GO:0140879)
- PchP450: acts upstream of or within, ISS PMID:30343633
- PchDS: acts upstream of or within, IDA PMID:30343633

defense response to fungus (biological process, GO:0050832)
- pafB (Antifungal protein B): involved in, ISS

iron-sulfur cluster assembly (biological process, GO:0016226)
- nar1: involved in, ISS

mitochondrial electron transport, succinate to ubiquinone (biological process, GO:0006121)
- Pc22g03150 (Succinate dehydrogenase assembly factor 2, mitochondrial): involved in, ISS

penicillin biosynthetic process (biological process, GO:0042318)
- aatA: involved in, IDA PMID:1368505
- ipnA: involved in, IDA PMID:1368505
- acvA: involved in, IDA PMID:1368505

protein-FAD linkage (biological process, GO:0018293)
- Pc22g03150: involved in, ISS

Golgi membrane (cellular component, GO:0000139)
- atg9 (Autophagy-related protein 9): located in, ISS

cytoplasm (cellular component, GO:0005737)
- atg13 (Autophagy-related protein 13): located in, ISS
- atg4 (Probable cysteine protease atg4): located in, ISS
- atg26: located in, ISS
- atg1: located in, ISS
- velB (Velvet complex subunit B): located in, ISS
- velA (Developmental and secondary metabolism regulator veA): located in, ISS

cytoplasmic vesicle membrane (cellular component, GO:0030659)
- atg9: located in, ISS

endoplasmic reticulum membrane (cellular component, GO:0005789)
- atg2 (Autophagy-related protein 2): located in, ISS
- atg9: located in, ISS
- sec11: located in, ISS

extracellular region (cellular component, GO:0005576)
- PCH_Pc12g07500: located in, EXP PMID:24884713
- pepA: located in, ISS
- Pc21g21220: located in, ISS
- Pc13g05110: located in, ISS
- ecm14: located in, ISS
- pafB: located in, ISS

host cell cytoplasm (cellular component, GO:0030430)
- pafB: located in, ISS

mitochondrial matrix (cellular component, GO:0005759)
- Pc22g03150: located in, ISS

nucleus (cellular component, GO:0005634)
- abaA (Conidiophore development regulator abaA): located in, ISS
- laeA (Secondary metabolism regulator laeA): located in, EXP PMID:20543063
- vosA (Spore development regulator vosA): located in, EXP PMID:23264641
- brlA (C2H2 type master regulator of conidiophore development brlA): located in, ISS
- atg4: located in, ISS
- stuA (Cell pattern formation-associated protein stuA): located in, EXP PMID:11810244
- velC (Sexual development regulator velC): located in, EXP PMID:23264641
- velB: located in, EXP PMID:20543063; located in, EXP PMID:23264641
- velA: located in, EXP PMID:20543063; located in, EXP PMID:23264641
- kapA (Importin subunit alpha): located in, EXP PMID:20543063

peroxisomal matrix (cellular component, GO:0005782)
- aatA: located in, EXP PMID:18439860

peroxisomal membrane (cellular component, GO:0005778)
- paaT (MFS-rype transporter paaT): located in, EXP PMID:23053082
- penM (MFS-type transporter penM): located in, EXP PMID:24480587

phagophore assembly site (cellular component, GO:0000407)
- atg13: located in, ISS
- atg4: located in, ISS

phagophore assembly site membrane (cellular component, GO:0034045)
- atg26: located in, ISS
- atg2: located in, ISS
- atg9: located in, ISS
- atg1: located in, ISS

vacuolar membrane (cellular component, GO:0005774)
- atg8 (Autophagy-related protein 8): located in, ISS
- penV (Vacuolar transmembrane transporter penV): located in, EXP PMID:22777282
- Pc13g02170 (Vacuolar membrane protease): located in, ISS
- acvA: located in, EXP PMID:1899377; located in, EXP PMID:8416970

vacuole (cellular component, GO:0005773)
- ecm14: located in, ISS
